Primary Myelofibrosis
Homo sapiens, Harmonizome dataset DisGeNET Gene-Disease Associations

Link: https://www.disgenet.org/browser/0/1/0/C0001815
Set type: disease
Association: gene-disease associations curated from genetic association studies
Measurement: genetic association by data aggregation from genome-wide association and other genetic association studies

Genes (265):
INTS1, EPO, STS, MCAM, GFI1B, TSLIG1, AKT1, SPZ1, RET, ITGB2, MAGT1, FN1, NRAS, ALB, FGF3, ZFPM1, STAT1, DLK1, INTS2, PTHLH, FLT1, HDAC6, PAEP, INTS3, LEF1,
CIP2A, EPOR, AURKA, LDHB, SETBP1, CAT, PDGFRA, XIAP, LGALS1, JAK2, WT1, LEPR, MYC, CEACAM6, MMRN1, BORA, SUB1, CRP, MTOR, THBS1, SH2B3, THRB, THY1, LDHA, BID,
TGFBR2, IL18R1, IDH1, LIG3, PYCARD, PRG2, CDKN2A, CHIT1, VDR, ABI1, CXCL8, EDA, BMP1, HPGD, BCL2, IFNA2, CXCL12, SNRPF, SF3B1, TYROBP, JARID2, RPS14, TP53, RARB, SOD2,
IFNA13, BCL2L2, CEP43, CDKN2B, PIK3CD, HMGXB4, MPL, NRM, ENC1, CTNNB1, S100A12, CRISP2, MAPK1, GLS, MAPK3, MAPK8, ACTB, IFNG, HMGA1, BCR, CBL, FLT3, KRT7, CUX1, THPO,
NR4A2, NBEAL2, IL1RN, MYOM2, CALB2, CALR, WNT1, NCOR2, S100A8, FKBP4, SRSF2, IGF2, HIF1A, PRSS55, HMGXB3, TPO, PAOX, TNFRSF1B, GATA1, CD164, VEGFA, FXYD5, PDGFB, STAT5A, IL1B,
MMP8, CSF1R, MYB, HDAC11, NR3C1, BMF, LEP, FIP1L1, HDAC9, PRDX2, TNFRSF11B, NFE2, HSPB3, MVD, BMP6, CD47, STAT3, NOS3, ALPP, BAK1, STAT5B, MMP13, IL3, CSF3R, CD9,
PRSS27, CD177, IRAK1, HSPB1, CCN2, KIT, CHI3L1, PIK3CG, TBXAS1, SPP1, SLCO2A1, PDGFRB, DNMT1, BAX, IDH2, TGFBR1, LGALS3, PLK1, SOCS6, SELP, SHOC2, STIM2, FCGR2A, THBD, SCT,
SGSM3, IFNA1, TAC1, KIDINS220, FREM1, ABL1, CNTNAP1, RARS1, CA2, AGGF1, BNIP3, CXCR1, NXT1, FGFR1, ZMYM2, PTK2, ELN, NPM1, VPS45, GDF11, LOX, JUN, ASXL1, CXCR4, HP,
NFE2L2, TNF, CD14, ITGA9, PTH, ACE, ENG, CSF3, FZD2, TYK2, PPARG, BCL2L2-PABPN1, EZH2, GABPA, ATN1, FKBP5, DERL1, G6PD, CXCR2, LIG4, CD34, IL2RA, SOAT1, STUB1, BMP7,
TBK1, IAPP, THBS2, NOG, CEACAM5, PROM1, FGF2, IFI27, TLR4, TRPC4, BRCA2, SOCS3, GADD45B, CCN1, PIK3CB, HSPB2, RUNX1, EBI3, ETV6, SPARC, SRC, MMP14, PRB1, JAK1, HMGA2,
CD63, PIK3CA, GLI1, S100A9, TET2, NOS2, TGFB1, U2AF1, MRPL28, SLC25A20, IL1A, ALPI, IL6, MPIG6B, DNMT3A
